Transcription factor: ELF3 (E74 like ETS transcription factor 3)
Species: Homo sapiens
Database: ChEA3, ReMap ChIP-seq library
Content: genes near the strongest ChIP-seq peaks of the factor, merged over experiments

Putative targets (1450):
MIR1208, EPHA2, TFAP2A-AS1, TFAP2A, ZFP36L1, MIR4470, ASPH, KRT15, CASC19, MIR6510, JAG1, KRT19, MYH9, ITGB1-DT, CUEDC1, TMEM51-AS2, PLAU, H3C4, H2AC7, H2BC7, PYGB, TGFBI, KRT13, H4C5, SMAD3,
H4C4, CDC42EP1, ITGA3, LINC00189, BACH1, RN7SKP226, MIR4505, CTBP2, EDN1, KRT80, CARINH, LASP1, LINC01554, LINC00973, H2BC8, H2AC8, MIR6827, PDLIM1, LINC02874, LINC00592, SH3RF1, DDIT4-AS1, MIR5689HG, TRHDE-AS1, LINC00518,
PDZD8, SACK1C, DDIT4, IRF1, PDGFC, LIF, ARHGAP26-AS1, MIR5188, C10orf55, UBC, RNU7-196P, RARA, MIR31HG, LIF-AS1, EHD1, GLRX, FOSL1, SPRY1, AMOTL2, PELATON, MIR583, IFFO2, H2BC6, TM4SF1, TM4SF1-AS1,
PTP4A1, CCDC85B, ATXN1, FLAD1, LGALS2, LENEP, SACK1C-AS1, MIR4258, EIF6, CKS1B, SHC1, EXOC3L4, ACTN4, TSPAN15, MYOF, ABALON, FIBP, H4C12, H2BC15, KLF6, H3C6, H2AC15, RIPK4, MET, PCDH7,
ZBTB7B, RNF43, TMSB4X, SESTD1, IER5, MIR192, QSOX1, DUSP6, TMEM212, MIR194-2, CDC42BPG, MANCR, ZNF608, RNA5SP205, CAPN2, KRT7, HOXB3, HOXB6, MIR222HG, MIR6870, BFSP1, H2BC5, DSTN, LBHD2, HOXB8,
F2RL1, ARRB1, C1orf116, MIR5689, LINC01303, RARA-AS1, H1-4, HES1, MIR6814, H2AC4, H3C2, ZSWIM6, BCL2L1, ZBED11, FBXL5, ADCY4, ANXA2, MAP3K1, TXNIP, MIR194-2HG, H4C11, RNU6-450P, PFKFB2, ZBTB38, KRT36,
H4C2, ACTN1, PTPN14, SDC4, RIPK3, MTAP, MRPL24, NEAT1, ISG20L2, METTL25B, ACTN1-DT, MIR4776-1, ERRFI1, MIR21, HOXB9, MMP24OS, RN7SL706P, RNU6-406P, ETS2, MIR2117, MIR2117HG, MIR6076, SOCS3, RNU6-919P, RNU6-927P,
HMGN4, ARHGAP12, RN7SKP69, TNIP1, H2AC16, LIFR, LINC01629, H1-5, HOXB-AS4, PYGO2, TMEM156, PRCC, SYS1, H2BC3, MCL1, GRAMD2B, H4C1, H3C3, JUN, PLD1, H3C11, RGS1, RN7SL636P, AHNAK, JUN-DT,
RHOBTB3, LINC02363, LINC02530, PADI1, HOXB5, CTSW, LINC01132, LINC02205, SYS1-DBNDD2, CD2AP, H4C13, UBASH3B, H3C1, UPK2, LINC00184, NRP1, SOX4, LINC00677, TMBIM1, IRF2BPL, LINC01270, SH3BP2, BCL9L, TNFAIP2, PLEKHG3,
CD55, PRR34, IL40, HEXB, PELO, ITGA1, MMP14, ENC1, MIRLET7BHG, MIR196A1, LAMB3, PRR34-AS1, SLC20A1, IRF2BP2, PAX8-AS1, ADAMTSL4-AS1, VEZF1, LINC00112, CDCP1, TOX3, LINC00479, CSRP1, MIR6513, ADGRF1, HOXB7,
WWC1, MIR4645, EHD4-AS1, LINC00862, DHRS9, PITPNC1, MIR326, DEPDC1B, H2BC14, SLC2A1-DT, H2AC14, DEPP1, SLC2A1, RPS10P7, KLHL5, HSD17B1, LINP1, RHOV, C11orf68, MIR3143, TMEM51, H2AC12, DRAP1, G0S2, H1-1,
TSPAN5, H2BC12, MIR6747, TMEM51-AS1, LINC02288, H1-3, MAML3, B4GALT5, NCMAP, TM4SF18, PTP4A2, NAGLU, MIR4316, DNMBP-AS1, ZNF438, ZMIZ1, MIR6750, KRT7-AS, PLK2, ATP1B1, OSM, MYC, ANXA3, S100A5, H1-2,
MRPL52, SLC7A7, EIF1, NEK7, DUSP5, ST14, TGM2, SERPINB1, ZMIZ1-AS1, H4C8, MIR5702, F2R, TCF7L2, FOXL1, CXCL3, PNKD, MIR4492, DUSP1, AAMP, CAMK2N1, RNU6-1161P, TGFB2, CXCL8, CASC11, TRIP10,
LINC01948, RPL23, INF2, GPR108, S100A6, FOXQ1, SH3PXD2A-AS1, MIR6791, RNA5SP478, EEF1G, RN7SL688P, H3C10, POLR3GL, ANKRD34A, PHLDB2, TGFB2-AS1, TNS4, MIR4710, CXXC5-AS1, PKHD1, BMF-AS1, KRT86, RN7SL600P, RNU7-45P, LINC00974,
RN7SL215P, TMEM72-AS1, MIR3175, S100A3, NR2F1, RASSF4, STOML1, SLC4A8, PML, RPPH1-3P, ITGB2-AS1, S100A4, LINC01698, ZFP36, WASL, HHEX, RN7SL346P, EFEMP2, MIR1260B, RN7SL174P, MIR4530, TSKU, NR2F1-AS1, SNORA21, ARHGEF19-AS1,
MPZL2, RN7SL356P, ABCC3, H4C9, LINC02332, ID1, CAST, EFNA5, LAMA5, AFF1, ZMYND8, CXXC5, NKILA, DHRS3, LTBP3, MIR205HG, LINC02324, H2AC13, GALNT6, LINC00111, FCMR, EPB41L1, NUMB, PLEKHG2, H2BC13,
SAT1, RNU6-1093P, RNU6-384P, PCED1B-AS1, PBXIP1, H2AC6, LINC01589, RNU6-524P, H2BC4, BAG3, ST6GALNAC1, NR1D1, TECR, RNU6-560P, TRIB2, LINC01605, MRPS23, BICC1, TRIM8, CCDC33, CHD2, LINC00899, JUP, CDC42BPB, MIR3193,
RN7SL473P, MIDEAS, COASY, MBOAT1, RNU6-800P, SOX5-AS1, IL10, MIR1293, STRA6, MAML2, RN7SL218P, HM13-AS1, RN7SL197P, NR2F2-AS1, CFLAR, RN7SL236P, NR2F2, CREB3L4, RPL19, AREG, MIR222, SLC39A1, MIR661, C3, CACNB1,
MAP3K9, GPBAR1, B3GALT5-AS1, MIR4450, PMEPA1, RNU6-470P, C10orf67, CXCL2, LMNA, SPINT1-AS1, CTSE, ATP10A, MIR6749, FOXF2-DT, LINC01011, B4GALT4-AS1, NQO2, NFATC4, CIRBP, CRABP2, KIAA0040, GABRP, TNC, MALAT1, SNORA21B,
LINC01333, MIR221, H4C6, RGS2, SYNGR2, SPINT1, TMC6, B3GNT6, LINC01331, MIR1469, SNORD12, HOXB4, SNORD12B, HSPG2, ANKRD13D, IRS1, LINC02038, MIR10A, LINC02869, LINC02362, CAPN5, TSPAN14, MIR378D2, PTPRJ, MMP7,
CTNNBIP1, SNORD12C, LINC01213, INAVA, PCED1B, PHLDA3, AMIGO2, H3C12, H2AC17, MEX3A, ZNFX1, H2BC17, LINC02354, H2AC11, ENDOD1, PTTG1IP, RDX, MPZL3, EREG, ZFAS1, JTB, PRSS22, MIR6737, H2BC11, BMPR1B,
BMPR1B-DT, PIK3C2B, LTB4R, CIDEB, HS1BP3-IT1, BAK1, LINC00336, POLD4, ARL4D, RNU6-1248P, NRIP1, PTPN1, RHOF, TMEM63A, PIGR, SGMS2, ARFGEF2, SRSF10, RECQL5, TMC8, SAP30BP, TRIB3, KYAT1, LINC01089, PSMD12,
RNU6-1137P, SERPINB6, AJUBA, ZNF341-AS1, LBR, LINC03040, SETD1B, ZNRD2-DT, ZNRD2, FOXC2-AS1, KCTD3, KYNU, MIR205, ELOVL5, LRRC8A, CHMP4B, RN7SL814P, VPS37B, SEMA4B, PDK2, LINC01800, TMEM123, LPP-AS2, LINC00114, LINC01271,
RN7SL208P, C2CD4A, SOX9, GRK2, RNU7-186P, RNU6-971P, FOXC2, ISL1, TLE3, HSD11B1, LINC02230, ABLIM1, LIX1L, CXCL6, RNU6ATAC2P, ACSL5, C6orf141, ELF3-AS1, HCG11, RN7SKP239, ITGB3, LINC00601, CRTC2, GATA3-AS1, ALCAM,
C9, GATA3, VPS13C, SMAD7, FAM89B, RAB13, LPP, LINC02086, MARCHF10, NIBAN2, RNU6-227P, ABCB11, HNRNPF, SHB, MTHFD2L, SUPT4H1, GRK6, AFAP1, PFKP, VPS18, ATP8B1, ZNF213-AS1, CLCF1, HABP2, ZC3HAV1,
F12, ITGB2, SLC14A1, EMP1, HPCAL1, PROM1, MLX, DPF3, NT5E, LINC00656, MIR639, SSH3, PFN3, LINC00910, ARHGEF10L, DNAJB1, F11R, PPP1R14B, MIR6738, RNA5SP308, CIITA, TK2, ARL5C, CKLF, CKLF-CMTM1,
ITGB6, LINC01843, RNU7-26P, CTNND1, LINC01483, CAV1, IL6R-AS1, GDPGP1, MIDN, NHERF2, CIB1, TERF2, TACR2, JADE2, TNK2-AS1, ITGA6, CXADR, NECTIN4, TRAC, ATP1A1, PLCB3, GGA1, LGALS3, CCNG2, ARSJ,
RN7SL163P, LAMA5-AS1, CFLAR-AS1, MIR4638, TRIM41, LINC00880, MIR3142HG, MIR3140, RN7SL541P, RDUR, YPEL2, TOP1, MIR612, MAGI1-IT1, SLC25A37, GRB7, RNU6-1098P, DRAIC, CDH24, RNU6-128P, LAMC2, COL21A1, PPP1R1C, PGS1, ITPRIP,
TRUB1, MIEN1, ELF3, LRRC20, RN7SL237P, BST1, CRIP1, IL6R, PRKAB1, RASA2, RNU2-4P, EHBP1L1, LINC02313, DCST2, ELL2, ENO1-AS1, DCST1, HDAC7, MIR4715, STN1, MRPS18A, SPTLC2, CLNK, TUT1, RASSF6,
GPR39, HMGA1, NT5C2, ENO1, MIR29B1, ALDH3B1, H2AX, FKBP2, NUAK2, MIR6835, SEMA4A, SOX13, CIRBP-AS1, MUL1, KLHDC9, RNU2-52P, GABRE, EZR, LINC01423, CX3CL1, SFR1, LINC02280, CCR7, CDK5, LTB4R2,
FHAD1, MED24, RNU6-502P, PF4V1, ZNF217, EZR-AS1, SNORD3J, SLC4A2, MEIS2, HNRNPL, TLCD1, TPM1-AS, MARVELD1, MIR920, ZNF213, RPS27, C2CD2L, BTBD18, APOLD1, PRMT2IP, CAMK2G, RNU6-608P, YOD1, XXYLT1-AS2, GATAD2A,
NEK8, HM13, ANXA11, SBNO2, RNU6-117P, MIR5572, MIR4728, FOSL2, TRAJ1, PRR11, SNORD95, SKA2, RXFP4, SNORD96A, MAFF, FOSB, UPK1B, GPR137, CLIP4, STK11, CDC25B, KLF3-AS1, CENPB, RN7SL108P, KAAG1,
ZNF436, UACA, ST8SIA4, FEM1C, SOX2, IVNS1ABP, SLC16A5, KLF3, MIR29A, TNFAIP8, ABCB8, IER2, SUCNR1, LINC02300, FFAR4, TEDC1, STX10, USP25, DCDC2, RNU6-11P, LINC02058, SLC37A1, ZNF436-AS1, MRFAP1L1, RN7SL36P,
MIR3142, ASIC3, LAMC1, HMGA2, DSCR10, LAMB1, SRPX2, PGF, DUSP10, RSPH1, SH2D3A, RNU6-456P, RNA5SP44, PADI3, MACC1, TMEM78, SLC16A6, BLOC1S4, C6orf132, CRIP2, GRHL3, TNS2, PYM1, SNORD4B, CHRNA9,
UBALD2, LINC02057, SNORD42A, STRN3, TRAJ2, PLXNA1, ITGB1, WFDC3, DNTTIP1, ATG9B, RNU6ATAC38P, H4C7, TBC1D2B, SLC16A12-AS1, RNU6-304P, BCL3, SH2D7, CCDC9B, TNK2, RN7SL219P, MIR3936HG, AVPI1, SMOX, S100A2, LETM2,
RNA5SP392, IKBKB, ARHGEF28, DGLUCY, SNORD4A, LINC00887, HEXIM2, PPP2R5A, RPS6KA5, CDC6, SLC22A5, CEP55, SLC22A4, NDUFS8, ZBTB25, TM4SF4, ANG, ERLN, SNORA11B, RNASE4, SLC61A1, AGRN, ZBTB1, MIR301A, SMS,
PLAAT4, TRIM7, RPS21, ADRA1B, PPP1R14D, STK40, TPM1, ATP9A, TRA2B, B4GALT4, CCDC88C, TTC9, AP4S1, TRAJ3, HDGF, LRP10, BMF, IGFBP4, ERCC1, RAB7B, FMNL1, MYEOV, ACSS1, LINC01348, P4HA2,
NPW, MAT2A, ADM, LINC00881, LINC00970, BCAT1, ZNF598, CDKN1B, CSNK1E, FXYD2, SMIM20, DPAGT1, ADAM9, TMEM154, RAD9A, TM2D2, WBP2, MLLT3, LINC00857, RARG, CGN, PREX1, MIR3128, SNORD42B, MIR7113,
DGKA, HMBS, PIP4K2A, LINC02478, RACK1, H2BC10, LINC00477, COL17A1, FAAP20, HEXIM1, IFT56, TSC2, APLP2, MIR6757, TCEANC, PCDH1, CITED4, THRA, PDLIM4, ZNHIT2, MRPL49, MIR4691, RHEX, MIR548Q, LEFTY1,
DENND3, PLA2G6, FAU, SEL1L3, LINC02265, TMC5, PKM, PDLIM5, LINC01730, TRAJ4, MIR6728, GIPC1, PCBP1-AS1, SH3RF2, SPEF1, SLC9A8, TSPAN6, CFL1, MIR3619, SLC34A1, TNFRSF10B, WWTR1-IT1, KRT35, AMPD3, NTHL1,
NES, PEDS1-UBE2V1, RPL23A, SPATA9, SKI, MED29, PEDS1, INAFM2, UNC93B1, MLPH, EHD4, ESRRA, PLA2G4D, KHDC4, LINC01816, PAF1, ICAM2, ANXA1, LINC02454, NFE2L2, ADGRF5, TSHZ1, AGPS, ABLIM3, PLA2G4E-AS1,
NRSN2-AS1, LINC01713, KIF13B, VIM, LINC01818, RN7SL151P, H3C8, STAC2, LINC01844, OLMALINC, DRC10, VEGFB, AQP2, TPCN1, MIR4714, LINC02435, ECE1, CD14, ANTXR2, RNU6-299P, MIR4688, TBX4, RN7SL66P, ARHGEF38-IT1, NTRAS,
PNMA1, RNF207, H3C7, GOLGA7B, RNY4P34, NRSN2, RAB34, ARMC7, NOP9, PTPRJ-AS1, ARHGAP5, DHRS1, TGFBR2, BAD, GOLGA7B-DT, GPRC5C, VIM-AS1, PMAIP1, AQP5, RNU6ATAC11P, MIR6740, RPL22, ZNF703, FAM174C, LTBR,
RASGRF2-AS1, LINC00705, NSD3, RN7SL38P, MIR6088, SCARB2, FAM47E, DEDD2, ZNF526, LIMCH1, SRA1, MIR6730, TUFT1, RNU6-157P, FLRT2, GPRC5A, MAL2, PLXDC1, MDK, RASGRF2, TRMT112, PRDX5, PTGR3, PCAT1, RPLP1,
DHX15, ARHGAP5-AS1, S100A10, ESYT1, RNU6-1187P, ZC3H10, HK2, CATSPERZ, TM7SF2, S100P, LMAN2, LINC02901, RNU6-733P, PPM1N, MGLL, GCNT3, ATP5F1D, RNF24, MIR642A, CSF2, ARAP3, GRK5, ATL1, H2BC9, TMEM192,
LINC01619, SAE1, SCYL1, TPX2, LRATD2, DCAF4, KLHL2, RIN2, NFKBIA, ACTBL2, KCNN4, PPP1R1B, ZC3H4, GRK5-IT1, PNRC2, RPL41, PTGER4, H1-6, RGS14, MIR4698, TRAJ5, LTBP2, SPRY4, LINC00520, SAMD4A,
TRDMT1, TACC3, MIR6751, PPARGC1A, PLAC8, TRAF4, TMEM129, SPRY4-AS1, GIPR, RNU6-145P, LINC02004, TMCO6, FUT4, PIWIL4, MXD3, ST3GAL1, SMIM29, SMARCD2, DSG2, TMEM105, MTA2, RNU4-10P, MIR3188, CLDN6, FASLG,
LINC01547, TNFSF18, DSCAML1, TOP2A, MIR8085, TCIRG1, PPA1, FTSJ3, TNFRSF12A, DAD1, MIR4799, PPP1R15B, HAUS4, DCST1-AS1, SLX9, MIR6831, BTG1, FAM174B, CHKA, MIR4707, LINC02481, RNA5SP184, ENSA, STARD3, RNU7-74P,
SLC35A4, TMEM163, JUND, LINC01012, MIR6734, SNX33, DNAJC4, RNU6-1324P, THOC6, PSMC5, APBB3, CLDN9, KIRREL1-IT1, FAIM2, TCIM, AUNIP, TCP11L2, ASAP2, APP, PTPRE, USP3, SYVN1, KAZALD1, HCFC1R1, CHASERR,
RNU6-391P, NABP1, ELOVL1, RNA5SP200, GSK3A, RPL7, SLC12A2-DT, TMCO4, RNU6-1211P, KCNK4, RNF215, SQOR, FOXC1, ZHX2, SERPINB9P1, CYB5B, MMD, IMP3, JUNB, BAIAP2, BAIAP2-DT, TRAJ6, RNU6-564P, DNAI7, CD3E,
ETFRF1, TLCD5, MSL1, TRIB1, TNFRSF10A, DENND4B, RNA5SP192, VAV1, RIPK2, PLAAT3, BCL6, DHX8, SLC12A2, CDC20, SNTB1, MIR5684, PCBP1, TNFRSF11A, SPSB1, RNA5SP396, VTRNA2-1, LINC00543, RNU4ATAC14P, SCARB1, RNU6-123P,
HSP90AB1, LINC01335, IGFBP7-AS1, ZFYVE19, THBD, LINC01215, PAQR8, ZG16B, LINC01752, RNU6-176P, SRSF1, MIR1204, TSTD1, TEAD3, AFAP1L2, PARD6B, ERAP1, MIR6829, SFXN3, DNAJC17, H4C3, MTFP1, PDZD7, FAM50B, JOSD1,
RNU7-181P, IL24, SERTAD1, PVT1, XDH, MIR4647, RBCK1, MIR4729, CD151, RN7SL391P, JAML, FHDC1, ZC3H12C, MIR554, RN7SL329P, SP1, CPEB4, MIR29B2, SCNN1A, C14orf119, USP53, DCBLD2, MIR548G, IL18, MIR6741,
HFE, CYP24A1, CRACR2B, HKDC1, FLYWCH2, UNC13D, CDC42EP2, ANXA9, GASAL1, IGFBP7, RIN3, CAPZA2, ZNF22, LNX1-AS2, BARX2, REEP5, VAMP5, FOS, ARHGEF12, MMP20, LINC01962, FGA, RTN2, VSIG2, MIR5194,
RDH10, FCAMR, ITGA2, CFAP45, CAB39, SLC7A11, MIR4259, RAI1, DELEC1, ARMH1, SLC35B2, CBX4, CXCL5, ZNF22-AS1, TANK, TMEM53, TPD52L2, MIR29C, RNU6-418P, ARHGAP30, ADAM15, KIRREL1, P3H4, MIR4280, STC2,
MIR181A1HG, SRP9, RNU6-175P, RN7SKP111, MDM4, NHERF1, LINC02396, QPCTL, TRAJ7, LURAP1L, SNRPD2, MIR3615, LINC02395, RPS16, EID1, FKBP10, ACIN1, VCAN, CCND3, NIT1, HNMT, PFDN2, TAF8, LINC01907, RNA5SP429,
GPRIN3, SNX5, MGME1, CKAP4, UQCRQ, GALNT10, NAA20, AQP6, TMCC1, ERBIN, TMCC1-DT, MIR3936, GGCX, VAMP8, RN7SL126P, TNFRSF1A, GTPBP1, SBF2, SUPT5H, VSX1, IGF2BP1, CFAP58-DT, GDF9, RN7SL836P, INPP5F,
C15orf62, MIR4802, TMEM253, SRSF8, CP, FXYD4, GMDS, LIMA1, GMDS-DT, MIR7111, CFAP58, RNU6-928P, IFIT2, KRT18, AP1G2, RN7SL749P, CARD10, RNA5SP445, NCF2, MIR3165, CHST15, TCN1, ISG15, RNU4-47P, NRG3
